18381423-SuppTable1a
Homo sapiens, Harmonizome dataset GeneSigDB Published Gene Signatures

Study: PMID:18381423
Link: http://genesigdb.org/genesigdb/signaturedetail.jsp?signatureId=18381423-SuppTable1a
Set type: PubMedID
Association: gene-PubMedID associations by PubMedID of publication reporting gene signature
Measurement: association by data aggregation

Genes (186):
TNFRSF19 LAMA4 PDK4 ADAM12 TANC2 ASPHD2 PTGIS NREP ZDHHC2 ABHD2 CEP126 PTGS1 KCNK2 BACE1 SLC2A12 PTGER2 PCLAF GPSM2 LXN DHRS3 CRYBG1 RAB27B BEND6 F2RL1 PCOLCE2
PDGFRA CLU PAMR1 CCN5 DPYSL3 DCN BMP4 AVPI1 HGF SRPX FGF7 CXCL12 NAMPTP1 MMP16 TMEM158 CSGALNACT1 HLA-DPA1 C1R VEPH1 EGFR CHI3L1 PBK DEPDC1 CUL4B IGFBP6
ASPM NUSAP1 MELTF BUB1B PPP1R3C GALNT12 STC1 CEP55 MIR210 MIR214 SPON1 LACC1 RPS6KA2 SVEP1 PTN GPC6 LRRFIP1 SOBP SLIT3 FST ZNF521 NRP2 GATA6 PPL IL1R1
CARD10 PTGFR TOP2A PDE7B COL6A2 OSR1 APCDD1L ETV1 BNC2 MRGPRF IL13RA2 VCAN ZNF395 PRG4 HNMT PSD3 SRGAP1 HAS2 EBF1 COL10A1 SFRP4 ECM2 CLGN MME LUM
GDF5 KITLG LINC00619 IGF2 PDK1 RARRES1 GPER1 GFPT2 GXYLT2 GNG2 RRM2 SHCBP1 DKK1 ANXA10 ZNF503 CA12 HEG1 CCN4 FBLN1 PRRX1 GLT8D2 SLC12A8 NEDD4L SNX9 TRIOBP
KRTAP1-5 ANLN TMEM171 MOXD1 LPXN CCBE1 CD44 STC2 RUNX2 ECM1 MAB21L2 ADORA2B PIEZO2 WLS PDZRN3 HAS3 IFT80 SLC2A5 PLCB1 ITPR3 KCNJ15 BMAL2 FHOD3 DEPDC7 GLCCI1
GULP1 NRP1 C1S DUSP4 COL14A1 LRRK1 FAR2 BDKRB1 BIRC5 HEPH CLDN11 TSHZ1 GALNT15 FIBIN PLPP3 BICC1 SCARA3 PDE1A NR1D2 DPYD SERPING1 CDCP1 TGFBR3 PRC1 CXCL6
CHI3L2 CDCA3 PHLDA1 GSAP DLGAP5 KCTD4 LURAP1L SCRG1 PDE4B SACK1D SFR1
